Organism: Homo sapiens
Source: DISEASES (Jensen lab), knowledge channel; confidence from 1 to 5

Genes annotated directly: confidence 5, MedlinePlus (7):
BIN1 CCDC78 DNM2 MTM1 RYR1 SPEG TTN

Further genes annotated to more specific terms (8):
- CRYAB (crystallin alpha B)
- MYOT (myotilin)
- FLNC (filamin C)
- HSPB8 (heat shock protein family B (small) member 8)
- SELENON (selenoprotein N)
- DES (desmin)
- LDB3 (LIM domain binding 3)
- BAG3 (BAG cochaperone 3)

Term: congenital structural myopathy
A myopathy that is characterized by hypotonia, muscle weakness, and delayed development of motor skills.
Identifier: DOID:422
Synonyms: congenital fiber type disproportion myopathy; congenital non progressive myopathies; congenital non-progressive myopathy; congenital structural myopathies
Parent terms: is a physical disorder; is a congenital myopathy; is a Developmental Disease
Child terms with annotated genes: myofibrillar myopathy (8); congenital myopathy 1B (2); centronuclear myopathy X-linked (1); centronuclear myopathy (7)
